Phenotype: Cirrhosis
Species: Homo sapiens
Database: Human Phenotype Ontology gene annotations
Description: A chronic disorder of the liver in which liver tissue becomes scarred and is partially replaced by regenerative nodules and fibrotic tissue resulting in loss of liver function.
Identifier: HP:0001394
Synonyms: Hepatic cirrhosis; Scar tissue replaces healthy tissue in the liver
Parent terms: is a Abnormal liver morphology
Child terms with annotated genes: Micronodular cirrhosis (23); Macronodular cirrhosis (2)

Genes with this phenotype in their diseases (152):
- ABCB11 (ATP binding cassette subfamily B member 11): progressive familial intrahepatic cholestasis type 2 (OMIM:601847); progressive familial intrahepatic cholestasis type 3 (OMIM:602347, 2/2)
- ABCB4: progressive familial intrahepatic cholestasis type 3 (OMIM:602347, 2/2)
- ACBD6: neurodevelopmental disorder with progressive movement abnormalities (OMIM:620785, 1/45)
- ACD: Dyskeratosis congenita (ORPHA:1775, occasional)
- ACVRL1: telangiectasia, hereditary hemorrhagic, type 2 (OMIM:600376); Hereditary hemorrhagic telangiectasia (ORPHA:774, occasional)
- AGPAT2: congenital generalized lipodystrophy type 1 (OMIM:608594)
- ALDOB: hereditary fructose intolerance (OMIM:229600)
- ALMS1: Alström syndrome (ORPHA:64, occasional)
- AP1B1: ichthyosiform erythroderma, corneal involvement, and hearing loss (OMIM:242150)
- AP1S1: MEDNIK syndrome (OMIM:609313, 2/6)
- APOE: sea-blue histiocyte syndrome (OMIM:269600)
- ARHGAP31: Adams-Oliver syndrome (ORPHA:974, occasional)
- ARID2: Coffin-Siris syndrome 6 (OMIM:617808, 1/1)
- ASL: Argininosuccinic aciduria (ORPHA:23, occasional)
- ASS1: citrullinemia type I (OMIM:215700)
- ATP6AP1: immunodeficiency 47 (OMIM:300972, 6/8)
- ATP7B: Wilson disease (ORPHA:905, very frequent); Wilson disease (OMIM:277900, 2/2)
- ATP8B1: progressive familial intrahepatic cholestasis type 1 (OMIM:211600); progressive familial intrahepatic cholestasis type 3 (OMIM:602347, 2/2)
- BCS1L: GRACILE syndrome (ORPHA:53693, very frequent)
- BMP2: hemochromatosis type 1 (OMIM:235200)
- BMP6: Symptomatic form of HFE-related hemochromatosis (ORPHA:465508, occasional)
- BSCL2: Progressive encephalopathy-severe neurodegeneration-lipodystrophy syndrome (ORPHA:363400, occasional); congenital generalized lipodystrophy type 2 (OMIM:269700)
- CALR: Budd-Chiari syndrome (ORPHA:131, frequent)
- CC2D2A: Joubert syndrome with hepatic defect (ORPHA:1454, occasional)
- CD40LG: hyper-IgM syndrome type 1 (OMIM:308230, 6/56)
- CEACAM3: Cystic fibrosis (ORPHA:586, very rare)
- CEACAM6: Cystic fibrosis (ORPHA:586, very rare)
- CFTR: cystic fibrosis (OMIM:219700, 2/71); Cystic fibrosis (ORPHA:586, very rare)
- CLCA4: Cystic fibrosis (ORPHA:586, very rare)
- COG4: COG4-CDG (ORPHA:263501, frequent); COG4-congenital disorder of glycosylation (OMIM:613489, occasional)
- COG6: COG6-congenital disorder of glycosylation (OMIM:614576, 2/9)
- CP: Aceruloplasminemia (ORPHA:48818)
- CTC1: Dyskeratosis congenita (ORPHA:1775, occasional)
- CYP7B1: Congenital bile acid synthesis defect type 3 (ORPHA:79302, frequent); congenital bile acid synthesis defect 3 (OMIM:613812, 1/1)
- DCDC2: isolated neonatal sclerosing cholangitis (OMIM:617394, 3/4); Senior-Boichis syndrome (ORPHA:84081, occasional)
- DCTN4: Cystic fibrosis (ORPHA:586, very rare)
- DHCR7: Smith-Lemli-Opitz syndrome (OMIM:270400, 1/1)
- DKC1 (dyskerin pseudouridine synthase 1): dyskeratosis congenita, X-linked (OMIM:305000); Dyskeratosis congenita (ORPHA:1775, occasional)
- DLL4: Adams-Oliver syndrome (ORPHA:974, occasional)
- DOCK6: Adams-Oliver syndrome (ORPHA:974, occasional)
- EDNRA: Cystic fibrosis (ORPHA:586, very rare)
- ENG: telangiectasia, hereditary hemorrhagic, type 1 (OMIM:187300); Hereditary hemorrhagic telangiectasia (ORPHA:774, occasional)
- EOGT: Adams-Oliver syndrome (ORPHA:974, occasional)
- F5: Budd-Chiari syndrome (OMIM:600880, 6/43); Budd-Chiari syndrome (ORPHA:131, frequent)
- FAH: tyrosinemia type I (OMIM:276700)
- FARSB: Rajab interstitial lung disease with brain calcifications 1 (OMIM:613658, 3/6)
- FCGR2A: cystic fibrosis (OMIM:219700, 2/71)
- FECH: Autosomal erythropoietic protoporphyria (ORPHA:79278, occasional)
- GALT: classic galactosemia (OMIM:230400)
- GBA1: Gaucher disease type 1 (ORPHA:77259, very rare)
- GBE1: glycogen storage disease due to glycogen branching enzyme deficiency (OMIM:232500)
- GCLC: Cystic fibrosis (ORPHA:586, very rare)
- GDF2: Hereditary hemorrhagic telangiectasia (ORPHA:774, occasional)
- GLRX5: sideroblastic anemia 3 (OMIM:616860, occasional)
- GPR35: Primary sclerosing cholangitis (ORPHA:171, frequent)
- GSTM3: Cystic fibrosis (ORPHA:586, very rare)
- HAMP: hemochromatosis type 2B (OMIM:613313, 2/2)
- HBB: Beta-thalassemia major (ORPHA:231214, occasional); Beta-thalassemia intermedia (ORPHA:231222, very rare); Unstable beta globin chain variant disease (ORPHA:231226, occasional)
- HFE (homeostatic iron regulator): hemochromatosis type 1 (OMIM:235200); Cystic fibrosis (ORPHA:586, very rare); Symptomatic form of HFE-related hemochromatosis (ORPHA:465508, occasional)
- HJV: hemochromatosis type 2A (OMIM:602390, 2/4)
- HMOX1 (heme oxygenase 1): Cystic fibrosis (ORPHA:586, very rare)
- HSD3B7 (hydroxy-delta-5-steroid dehydrogenase, 3 beta- and steroid delta-isomerase 7): Congenital bile acid synthesis defect type 1 (ORPHA:79301, occasional); congenital bile acid synthesis defect 1 (OMIM:607765)
- IFT43: cranioectodermal dysplasia 3 (OMIM:614099, 1/2)
- IFT56: biliary, renal, neurologic, and skeletal syndrome (OMIM:619534, 1/6)
- IL12A: Primary biliary cholangitis (ORPHA:186, very frequent)
- IL12RB1: Primary biliary cholangitis (ORPHA:186, very frequent)
- IL21R: cryptosporidiosis-chronic cholangitis-liver disease syndrome (OMIM:615207, 1/4)
- INPP5E: Joubert syndrome with hepatic defect (ORPHA:1454, occasional)
- IRF5: Primary biliary cholangitis (ORPHA:186, very frequent)
- ITCH: Syndromic multisystem autoimmune disease due to Itch deficiency (ORPHA:228426, occasional)
- JAG1 (jagged canonical Notch ligand 1): Alagille syndrome due to a JAG1 point mutation (OMIM:118450)
- JAK2: Budd-Chiari syndrome (OMIM:600880, 6/43); Budd-Chiari syndrome (ORPHA:131, frequent)
- KCNN4: Cystic fibrosis (ORPHA:586, very rare)
- KIF12 (kinesin family member 12): cholestasis, progressive familial intrahepatic, 8 (OMIM:619662, 3/7)
- KRT18: cirrhosis, familial (OMIM:215600, 3/6)
- LBR: Reynolds syndrome (ORPHA:779, occasional)
- LIG3: Mitochondrial neurogastrointestinal encephalomyopathy (ORPHA:298, occasional)
- LIPA: lysosomal acid lipase deficiency (OMIM:278000, 2/5); Cholesteryl ester storage disease (ORPHA:75234, occasional)
- MARS1: severe early-onset pulmonary alveolar proteinosis due to MARS deficiency (OMIM:615486, 8/29)
- MED12 (mediator complex subunit 12): cholestasis-pigmentary retinopathy-cleft palate syndrome (OMIM:301068, 1/4)
- MIF: Cystic fibrosis (ORPHA:586, very rare)
- MMEL1: Primary biliary cholangitis (ORPHA:186, very frequent)
- MPI: MPI-congenital disorder of glycosylation (OMIM:602579, 1/1)
- MPV17: mitochondrial DNA depletion syndrome 6 (hepatocerebral type) (OMIM:256810, 11/32)
- MST1: Primary sclerosing cholangitis (ORPHA:171, frequent)
- MTTP: Abetalipoproteinemia (ORPHA:14, very rare)
- MUC5B: interstitial lung disease 2 (OMIM:178500)
- NEK8: Renal-hepatic-pancreatic dysplasia (ORPHA:294415, occasional)
- NHP2: dyskeratosis congenita, autosomal recessive 2 (OMIM:613987, 1/2); Dyskeratosis congenita (ORPHA:1775, occasional)
- NOP10: Dyskeratosis congenita (ORPHA:1775, occasional)
- NOTCH1: Adams-Oliver syndrome (ORPHA:974, occasional)
- NPHP3 (nephrocystin 3): Renal-Hepatic-Pancreatic Dysplasia 1 (OMIM:208540, 2/2); Renal-hepatic-pancreatic dysplasia (ORPHA:294415, occasional)
- NPM1: Dyskeratosis congenita (ORPHA:1775, occasional)
- NR1H4: cholestasis, progressive familial intrahepatic, 5 (OMIM:617049, 4/4)
- PARN: Dyskeratosis congenita (ORPHA:1775, occasional)
- PEX1: peroxisome biogenesis disorder 1B (OMIM:601539)
- PHKA2 (phosphorylase kinase regulatory subunit alpha 2): Glycogen storage disease due to liver phosphorylase kinase deficiency (ORPHA:264580, very rare)
- PHKB: Glycogen storage disease due to liver and muscle phosphorylase kinase deficiency (ORPHA:79240, occasional)
- PHKG2: glycogen storage disease IXc (OMIM:613027, 2/2); Glycogen storage disease due to liver phosphorylase kinase deficiency (ORPHA:264580, very rare)
- PIGA: multiple congenital anomalies-hypotonia-seizures syndrome 2 (OMIM:300868, occasional); NEURODEVELOPMENTAL DISORDER WITH EPILEPSY AND HEMOCHROMATOSIS (OMIM:301072, 1/5)
- PKHD1: Caroli disease (ORPHA:53035, occasional)
- POLG: Mitochondrial neurogastrointestinal encephalomyopathy (ORPHA:298, occasional)
- POU2AF1: Primary biliary cholangitis (ORPHA:186, very frequent)
- PPARG: PPARG-related familial partial lipodystrophy (ORPHA:79083, very rare); PPARG-related familial partial lipodystrophy (OMIM:604367)
- PSKH1: cholestasis, progressive familial intrahepatic, 13 (OMIM:620962, 5/5)
- PSMB9: proteasome-associated autoinflammatory syndrome 6 (OMIM:620796, 1/3)
- PYGL: Glycogen storage disease due to liver glycogen phosphorylase deficiency (ORPHA:369, very rare)
- RBPJ: Adams-Oliver syndrome (ORPHA:974, occasional)
- RPGRIP1L: Joubert syndrome with hepatic defect (ORPHA:1454, occasional)
- RRM2B: Mitochondrial neurogastrointestinal encephalomyopathy (ORPHA:298, occasional)
- RTEL1: Dyskeratosis congenita (ORPHA:1775, occasional)
- SCARB2: Gaucher disease type 1 (ORPHA:77259, very rare)
- SEMA4D (semaphorin 4D): Primary sclerosing cholangitis (ORPHA:171, frequent)
- SERPINA1: alpha 1-antitrypsin deficiency (OMIM:613490, 1/1); Alpha-1-antitrypsin deficiency (ORPHA:60, occasional); Cystic fibrosis (ORPHA:586, very rare)
- SFTPA2: interstitial lung disease 2 (OMIM:178500)
- SFTPC: interstitial lung disease 2 (OMIM:178500)
- SKIC2: trichohepatoenteric syndrome 2 (OMIM:614602, 2/3); Trichohepatoenteric syndrome (ORPHA:84064, frequent)
- SKIC3: trichohepatoenteric syndrome 1 (OMIM:222470); Trichohepatoenteric syndrome (ORPHA:84064, frequent)
- SLC11A1: Cystic fibrosis (ORPHA:586, very rare)
- SLC25A13: neonatal intrahepatic cholestasis due to citrin deficiency (OMIM:605814)
- SLC26A9: Cystic fibrosis (ORPHA:586, very rare)
- SLC30A10: cirrhosis - dystonia - polycythemia - hypermanganesemia syndrome (OMIM:613280, 5/6)
- SLC40A1: hemochromatosis type 4 (OMIM:606069, 1/11)
- SLC6A14: Cystic fibrosis (ORPHA:586, very rare)
- SLC7A7: Lysinuric protein intolerance (ORPHA:470, frequent)
- SLC9A3: Cystic fibrosis (ORPHA:586, very rare)
- SMAD4: Hereditary hemorrhagic telangiectasia (ORPHA:774, occasional)
- SMPD1 (sphingomyelin phosphodiesterase 1): Chronic visceral acid sphingomyelinase deficiency (ORPHA:77293, very rare)
- SPIB: Primary biliary cholangitis (ORPHA:186, very frequent)
- STX1A: Cystic fibrosis (ORPHA:586, very rare)
- TALDO1: Transaldolase deficiency (ORPHA:101028, very frequent); transaldolase deficiency (OMIM:606003)
- TCF4: Primary sclerosing cholangitis (ORPHA:171, frequent)
- TERC: interstitial lung disease 2 (OMIM:178500); dyskeratosis congenita, autosomal dominant 1 (OMIM:127550, 2/12); Pulmonary Fibrosis and/or Bone Marrow Failure Syndrome, Telomere-Related, 2 (OMIM:614743, occasional); 1 more
- TERT: interstitial lung disease 2 (OMIM:178500); dyskeratosis congenita, autosomal dominant 1 (OMIM:127550, 2/12); pulmonary fibrosis and/or bone marrow failure, Telomere-related, 1 (OMIM:614742, 3/134); 1 more
- TFAM: mitochondrial DNA depletion syndrome 15 (hepatocerebral type) (OMIM:617156, 1/2)
- TFR2: TFR2-related hemochromatosis (ORPHA:225123, occasional); hemochromatosis type 3 (OMIM:604250, 2/7)
- TGFB1: cystic fibrosis (OMIM:219700, 2/71); Cystic fibrosis (ORPHA:586, very rare)
- TINF2: dyskeratosis congenita, autosomal dominant 1 (OMIM:127550, 2/12); Dyskeratosis congenita (ORPHA:1775, occasional)
- TJP2: cholestasis, progressive familial intrahepatic, 4 (OMIM:615878, 2/2)
- TMEM67: COACH syndrome 1 (OMIM:216360); Joubert syndrome with hepatic defect (ORPHA:1454, occasional); Senior-Boichis syndrome (ORPHA:84081, occasional)
- TNFSF15: Primary biliary cholangitis (ORPHA:186, very frequent)
- TNPO3: Primary biliary cholangitis (ORPHA:186, very frequent)
- TRMT5: combined oxidative phosphorylation defect type 26 (OMIM:616539, 2/2)
- TUBA4A: spastic ataxia 11, autosomal dominant (OMIM:621226, 2/12)
- TULP3: hepatorenocardiac degenerative fibrosis (OMIM:619902, 7/15)
- TYMP: Mitochondrial neurogastrointestinal encephalomyopathy (ORPHA:298, occasional)
- TYMS: Dyskeratosis congenita (ORPHA:1775, occasional)
- UROD: familial porphyria cutanea tarda (OMIM:176100)
- USB1: Dyskeratosis congenita (ORPHA:1775, occasional)
- VMA22 (vacuolar ATPase assembly factor VMA22): CCDC115-CDG (OMIM:616828)
- WRAP53 (WD repeat containing antisense to TP53): Dyskeratosis congenita (ORPHA:1775, occasional)
- YARS1: neurologic, endocrine, and pancreatic disease, multisystem, infantile-onset 2 (OMIM:619418, 1/2)

Genes in whose patients this phenotype was looked for and not seen (1):
- IFT140 (intraflagellar transport 140): Cranioectodermal dysplasia 5 (OMIM:621180, 0/1)

Further genes annotated to more specific terms (18):
ABHD5, APC, ARG1, ATP6AP2, AXIN1, CASP8, CTNNB1, DGUOK, IGF2R, KIF3B, MET, NGLY1, PDGFRL, PIK3CA, PRIM1, TP53, TREX1, ZFYVE19
